Organism: Homo sapiens
Source: TISSUES (Jensen lab), knowledge channel; confidence from 1 to 5
Aspect: BrendaTissueOBO

Genes annotated directly (1):
- CCRL2 (C-C motif chemokine receptor like 2): confidence 4, UniProtKB-RC

Term: microglia
The small, non-neural, interstitial cells of mesodermal origin that form part of the supporting structure of the central nervous system. They are of various forms and may have slender branched processes. They are migratory and act as phagocytes to waste products of nerve tissue.
Identifier: BTO:0000078
Parent terms: is a glia; is a macrophage; is a glial cell
